Organism: Homo sapiens
Source: miEAA, NPInter mature

microRNAs (1):
hsa-miR-106a-3p

microRNA set: CTD-2354A18.1
